Organism: Homo sapiens
Source: MSigDB 2026.2.Hs, Human Phenotype Ontology

Members (103):
ACBD6, ADGRG1, ADGRV1, AKT3, ALDH4A1, ALDH7A1, ALG13, AP2M1, ARFGEF1, ARX, ASAH1, ATP6AP2, ATP6V0C, BAIAP2, CACNA1A, CACNA1E, CAMK2B, CASK, CDKL5, CEP85L, CHD2, CNTNAP2, COX8A, CPA6, CRELD1,
CSNK2A1, CTNNA2, CUX2, DMXL2, DNM1, DOCK7, DOHH, DPM1, DYRK1A, EHMT1, EPM2A, FAM177A1, FGF13, FZR1, GABRA1, GABRB3, GABRD, GABRG2, GAMT, GNAO1, GNB1, GNB2, GOSR2, GPAA1, GRIK2,
GRIN1, GRIN2A, GRM7, HCN1, HCN2, HNRNPU, IQSEC2, KCNA1, KCNB1, KCNC2, KLHL20, LGI1, MAPK10, MAST3, MDGA2, MTHFS, MTOR, NEUROD2, NEXMIF, NGLY1, NHLRC1, PAFAH1B1, PCDH19, PHGDH, PIGM,
PIGP, PIGQ, PIK3CA, PLPBP, PNKP, POLR1A, PRICKLE1, PRMT7, PRRT2, RHOBTB2, RNU2-2, RPS6KA3, RUSC2, SCN1A, SCN1B, SCN2A, SCN9A, SIK1, SLC25A22, SLC2A1, SLC32A1, SLC6A1, SPTAN1, ST3GAL3, STX1B,
STXBP1, SYNGAP1, TRIM8

Gene list: HP_ATONIC_SEIZURE
Atonic seizure. Atonic seizure is a type of motor seizure characterized by a sudden loss or diminution of muscle tone without apparent preceding myoclonic or tonic event lasting about 1 to 2 seconds, involving head, trunk, jaw, or limb musculature. [HPO_CONTRIBUTOR:jalbers, https://orcid.org/0000-0002-0736-9199, https://orcid.org/0000-0002-1735-8178, PMID:11580774]
Exact source: HP:0010819
